# hsa-miR-151a-3p

Organism: Homo sapiens
Source: ENCORI (starBase), predicted sites supported by Argonaute CLIP-seq

Targets (609):
AAK1, ABHD13, ABHD17B, ABHD2, ABL2, ABRAXAS2, AC018523.2, AC026464.3, ACBD3, ACP1, ACTR2, ADAMTS1, ADAR, ADCY6, ADGRG6, ADNP, ADRB2, AFF4, AGGF1, AGO2, AGO3, AGPS, AK3, AKAP11, AKAP13,
AL049629.2, AL135905.2, AL138752.2, ALG3, ALKBH5, AMBRA1, ANGEL1, ANKIB1, ANKRD44, ANKRD50, ANKRD52, ANO6, ANXA2, AP2M1, APPBP2, ARID2, ARMC8, ARPC5L, ASAP2, ASH1L, ATAD2B, ATF1, ATP13A3, ATP2A2, ATP5PB,
ATPAF1, ATRX, AXL, BAIAP2L1, BAZ2A, BEX4, BICD1, BMP2, BMPR2, BPNT2, BRIP1, BTLA, C18orf32, C8orf44-SGK3, CACNB4, CACUL1, CALD1, CALM1, CAMLG, CANX, CAPZA1, CAPZA2, CARNMT1, CASC3, CASP2,
CASP7, CBFB, CCDC28A, CCN2, CCND1, CCND3, CCNG1, CCNJ, CCNT1, CCNY, CD164, CD274, CD59, CDCA4, CDCA5, CDCA7, CDH2, CDK6, CDS2, CELF2, CELSR1, CEND1, CKAP5, CLCN5, CLIC4,
CLIP1, CLIP2, CLK1, CLTB, CLTC, CNEP1R1, CNOT1, COL4A2, COL6A3, COLGALT2, CREB3L2, CREBL2, CREBRF, CRK, CRKL, CRTC3, CSPG5, CSRNP2, CTDSPL2, CTSL, CUL5, CUX1, CYB5R5, CYTH1, DAP,
DBT, DCUN1D4, DDI2, DDX3X, DDX6, DENND6A, DESI2, DGCR8, DHX15, DIXDC1, DKK1, DLC1, DLD, DLL4, DNAJB1, DNAJC10, DOCK5, DPH2, DSE, DST, DUSP16, DYNC1LI2, E2F3, EDC3, EDN1,
EFNA3, EFR3A, EI24, EIF4G2, ELAC2, ELK3, ELK4, EPC2, EPHB2, ERBB3, EREG, ERO1A, ETV5, EXOC7, EXOC8, EZR, F2R, FAIM2, FAM120AOS, FAM169A, FAM219A, FAM234B, FBXL3, FBXO33, FBXW11,
FGF2, FHL2, FIGN, FKBP14, FKBP5, FMNL2, FMNL3, FOXO1, FOXO3, FOXP1, FSTL3, FXR1, FZD5, GABPA, GALNT1, GAN, GANAB, GAREM1, GATAD2B, GFAP, GIT2, GLS, GLUD1, GMFB, GNB1,
GNG12, GNL3L, GOLM1, GOLM2, GORASP1, GPATCH2L, GPD2, GPRASP1, GPSM2, GTPBP1, HAT1, HDAC1, HIF1A, HIP1, HMGA2, HNRNPA1, HNRNPA3, HNRNPK, HPDL, HSDL2, HSPB6, HTR2A, IFNLR1, IGF2BP1, IGFBP5,
IL1RAP, IL24, IL6ST, INSIG1, INSR, IPCEF1, IQGAP1, IQSEC1, IREB2, ITGA2, ITGA7, ITGB8, KANSL3, KATNAL1, KCNH8, KIAA1143, KIAA1217, KIF3A, KIF5B, KLHL24, KLHL28, KLHL4, KLHL5, KMT2A, LDAF1,
LHFPL2, LIFR, LIN28B, LMBR1, LMOD3, LONRF2, LOXL2, LPGAT1, LPIN2, LRRC58, LUC7L, LUZP1, MACF1, MAF, MAN1A2, MANEA, MAP1B, MAPK1IP1L, MAPK8, MAPRE2, MARCKS, MBNL2, MBTD1, MCL1, MED13,
MGAT4A, MIER3, MKLN1, MLLT10, MOGS, MORF4L1, MORF4L2, MRPL19, MRPL42, MRPL49, MRPL51, MRPL57, MRRF, MRTFB, MTMR2, MTMR9, MTPN, MTR, MTX3, MYOF, NAA50, NABP1, NAMPT, NCBP1, NCBP2,
NCOA3, NDUFB5, NECTIN1, NEMF, NETO2, NEURL1B, NFASC, NKTR, NME7, NOS3, NOTCH2, NRARP, NRAS, NRBP1, NRF1, NRGN, NRP1, NSD3, NTRK2, NUDT4, NUFIP2, OAF, OLA1, OXR1, P3H4,
PACSIN3, PAK4, PALLD, PANK2, PANK3, PAPOLG, PAQR5, PATZ1, PBDC1, PBK, PCDHA1, PCDHA10, PCDHA11, PCDHA12, PCDHA13, PCDHA2, PCDHA3, PCDHA4, PCDHA5, PCDHA6, PCDHA7, PCDHA8, PCDHA9, PCDHAC1, PCDHAC2,
PCDHGC3, PCGF5, PCMTD1, PDCL, PDLIM5, PDP1, PDP2, PEAK1, PEDS1, PEDS1-UBE2V1, PEG10, PELI1, PFDN4, PFN2, PI15, PIK3C2A, PKN2, PLAU, PLCL1, PLCL2, PLEC, PLEKHA1, PLEKHA5, PLXNA2, PM20D2,
PMM2, PNPO, PODXL, POGLUT3, POLR1F, POLR2M, PPARA, PPFIA1, PPP1CC, PPP6R3, PREPL, PRKAA2, PRKAR1A, PRKCE, PRMT3, PRPF38B, PRRC1, PSD3, PSMA1, PTAR1, PTBP1, PTCD3, PTP4A1, PTPN11, PTPN12,
PTPN13, PTPRB, PUDP, PUM1, PURA, PURB, PXYLP1, QKI, RAB18, RAB22A, RAB35, RAN, RASAL2, RBM12B, RBM24, RBM38, RC3H1, RDH10, RDH11, RELL1, REST, RETREG3, RFX1, RGL1, RHOQ,
RICTOR, RIMOC1, RIOK1, RND3, RNF144B, RNF169, RNF182, RNF6, RORB, RPE, RPL17-C18orf32, RPN1, RPS6KA3, RUSF1, RYBP, S100A16, S100PBP, S1PR1, SACM1L, SACS, SBF1, SCD, SCML1, SDE2, SEC16A,
SEC24A, SEC63, SELENON, SELENOT, SENP2, SEPTIN7, SEPTIN8, SERBP1, SERP1, SESN1, SETD6, SETD7, SEZ6, SGK3, SGMS2, SH3GLB1, SHISA5, SIN3A, SIX4, SKAP2, SLC11A2, SLC19A2, SLC25A23, SLC25A29, SLC25A40,
SLC26A2, SLC2A1, SLC31A1, SLC35D2, SLC35F2, SLC35F5, SLC39A10, SLC39A14, SLC44A1, SLC4A7, SLC6A15, SLC6A6, SLC7A1, SLC7A11, SLC9A8, SMARCAD1, SMARCC1, SMC2, SMC4, SMG5, SNX17, SNX27, SOCS5, SORT1, SOS1,
SOX9, SP3, SPRY4, SSBP3, SSH2, SSR3, SSTR1, STAT5A, STK4, STOM, STOX2, SUDS3, SYF2, SYNM, SYT4, TACSTD2, TADA1, TAF5L, TAF7, TBC1D4, TBX3, TCF4, TEAD1, TERF2, TET1,
TET3, TFDP1, TFPI, TFPI2, TGFBR1, TGFBR2, THBS1, THOC5, TIA1, TIAM1, TIMP3, TM4SF1, TMBIM1, TMED7, TMEM106C, TMEM167A, TMEM168, TMEM245, TMEM65, TMEM97, TMEM98, TMOD2, TMPO, TMTC1, TMX1,
TMX3, TNKS, TNPO1, TOMM5, TP53, TP53I11, TRA2B, TRIM25, TRIM29, TRIM37, TRIML2, TRPC1, TSLIG3B, TSPAN14, TSPAN9, UBE2V1, UBE2Z, UBE4A, UCHL1, UFL1, UGCG, UHMK1, UNC13B, USP6NL, UTP25,
UTRN, VASH2, VMA21, VPS13C, VPS41, WDR26, WDR5, WWC1, XKR8, XPO7, YTHDF3, YWHAQ, ZBTB21, ZBTB24, ZBTB33, ZBTB41, ZCCHC14, ZCCHC2, ZEB1, ZFP36, ZKSCAN1, ZMYM4, ZNF148, ZNF24, ZNF254,
ZNF592, ZNF678, ZNF680, ZNF70, ZNF770, ZNF81, ZNF91, ZNF92, ZRANB2
